Gene set: anomaly of the upper limb diaphyses
Species: Homo sapiens
Database: Harmonizome dataset GWASdb SNP-Phenotype Associations
Description: A structural abnormality of a diaphysis of the arm. (Human Phenotype Ontology, HP_0009808)
Link: http://jjwanglab.org/gwasdb/gwasdb2/gwasdb2/go_trait/HP:0009808
Set type: phenotype
Association: gene-phenotype associations by manual GWAS curation
Measurement: genetic association by data aggregation from genome-wide association and other genetic association studies

Genes (365):
HLA-DRA, IL23R, STAT4, TSBP1, LPP, ATG16L1, NOTCH4, TNXB, BLTP1, OTUD3, ATXN2, ITGAM, HLA-DPA1, ERBB3, BAG6, TAP2, MCCD1, CARINH, HLA-F-AS1, EHMT2, CLEC16A, HLA-DMB, C2, NAA25, CD58,
NKX2-3, ETS1, CTSH, HLA-DQA2, HLA-DQB2, HLA-DRB4, IL13, EVI5, TAGAP, ZGPAT, CFB, TRAF1, TNFRSF1A, TNFSF14, AHI1, TNPO3, LACC1, BTNL2, PUS10, TNIP1, HLA-DQA1, TNFAIP3, GSDMB, CEP43, MST1,
MMEL1, BACH2, GLIS3, ANKRD55, CD86, SIRPG, IL2RA, HLA-DMA, CCR6, CD69, IFIH1, PRKD2, CYP24A1, METTL1, CDSN, PSORS1C1, POU5F1, CTLA4, CBLB, STAT3, SP140, PTPN2, TNFSF15, TCF19, SLC30A7,
KIF1B, BANK1, RNF5, BRD2, NCOA5, SPRED2, PPT2, CDKAL1, ZMIZ1, STAT2, LOC100506459, ITLN1, JAZF1, INAVA, ATXN2L, AGAP2, HORMAD2, SBNO2, DHX16, ICOSLG, AGER, TIMMDC1, MALT1, CD247, CD6,
IGF2, PHRF1, DKKL1, MAPK1, ZNF767P, SKAP2, ICOS, RNASEL, HLA-DPB1, PXK, PLEK, PVT1, ARHGAP31, CD40, CLECL1, CD226, SPATA2, MPV17L2, MERTK, C6orf15, ADAD1, SLC15A2, UBASH3A, BATF, CIMAP1B,
IL7R, CTNNA3, MLANA, ZFP90, LOC100506047, SLC44A4, IL17REL, MACIR, FAM107A, HLA-F, RPS6KB1, KCNMA1, ZBTB46, MANBA, SOX5, PRRC2A, HSPA1L, WHR1, MGAT5, EPS15L1, SKIC2, HCG22, HACE1, PRKRA, SPEF2,
LOC100294145, NELFE, SAE1, AK5, SUMF1, MSH5, MPHOSPH9, MYNN, SNHG28, TMEM39A, CLSTN2, SYK, GRB10, ARHGEF10, GPC5, PVR, ZNF433, KIF21B, VAV2, TRIM31, KANK1, MUCL3, LINC01551, ASAP1, PDZRN4,
CSMD1, LEKR1, NDFIP1, DNAJB11, RAPGEF5, RPL5, RREB1, RELN, FCRL3, NRXN1, MOG, C1GALT1, ALPK2, TRIM2, EGFL6, CHST12, PLCL2, NLRP11, CARMIL1, SLC24A3, TIAM1, TOGARAM2, TLL1, PCSK5, YWHAG,
MET, AXDND1, OPCML, TG, KPNB1, IL12A, LOC100506023, NCKAP5, GPR75-ASB3, SAMD12, VTI1A, POPDC3, POU2F3, FHIT, DDX39B, IMMP2L, HSDL1, ETV6, CDH18, PCDH7, DYSF, DIPK1A, ELMO1, ERBB4, PHACTR2,
HS6ST3, TRIM10, HDAC9, SDCBP2, NXN, TBC1D4, CLDN14, RNF213, PARD3B, TNKS, SMAD3, EFNA5, APBB1IP, MCTP2, CNDP2, GRM7, DGKQ, DPPA2, PKIA, HEMK1, RBMS3, CCHCR1, MAML3, GATC, CYFIP1,
NKAIN2, ALDH1A2, EVA1A, HSD17B2, CD300A, ZNF423, NSD1, CASK, COL27A1, SLIT3, NPHS2, DENND1A, ERG, TGFBR3, LRRC4C, PSORS1C2, ANKRD26P3, GRIK1, NRG1, GALNT17, CTNND2, STX8, E2F5, MAGEB10, TNP2,
RBFOX1, TRAPPC9, ST6GALNAC3, LOC388210, CACNA2D1, CPVL, MUC22, PTCHD1-AS, CPE, KSR2, ARHGEF12, CADM2, MUC21, SYN3, ZBTB20, CRACD, CPNE4, AACS, RIN2, BABAM2, ARHGEF3, TRIM26, ASB3, APOM, DNAAF4,
A2ML1, PLXNA2, CNTN6, ROBO2, OSBP2, NCF4, IL6, EPHA6, SFSWAP, LOC158435, RPS6KA1, ARHGAP17, PPP3CA, ZFP69, IL7, RAB3B, HNRNPLL, RRP1B, ALK, ARMC9, GFI1, AGBL1, KDM4C, TSPAN16, IRAK2,
GRIK4, GIMAP1-GIMAP5, DSCAML1, NOL10, TENM4, CENPM, AGPAT1, CHODL, RSPO2, NPAS3, C1QB, SUSD3, DOCK2, SORBS2, CADPS2, FBXO32, USP8, HPGDS, DNM3, LRRK1, UNC5B, PTGER3, CTNNA2, ICAM3, PDZD2,
CDH11, TTYH2, IL12RB2, HAPLN1, COL25A1, PAK5, TAFA1, MXD1, HDGFL3, DIAPH1, CYB5B, LOC440600, KLRB1, DSCAM, STK39
